Gene list: PMC8329233-41598 2021 95122 MOESM17 ESM.xlsx-Microglia Down-Gene
Species: Homo sapiens
Database: Enrichr library Rummagene signatures
Study: PMC8329233
Set type: gene sets mined from supplementary tables of open-access papers
Resource: https://rummagene.com/

Labelled down (16):
RGS1, HLA-DQA2, CCL3, CCL3L3, CCL18, RNASET2, HAMP, CXCL16, SGK1, TREM2, NPC2, CCL3L1, HLA-DQA1, RPL36A, CXCR4, APOC1
